GO term: mitochondrion-endoplasmic reticulum membrane tether activity
Species: Schizosaccharomyces pombe
Database: Gene Ontology annotations
Description: The binding activity of a molecule that brings together a mitochondrial outer membrane and an ER membrane either via membrane lipid binding or by interacting with a mitochondrial outer membrane protein, to establish or maintain the localization of the mitochondrion.
Identifier: GO:0140474
Synonyms: endoplasmic reticulum-mitochondrion membrane adaptor activity; endoplasmic reticulum-mitochondrion membrane tether activity; ER-mitochondrion membrane adaptor activity; ER-mitochondrion membrane tether activity; mitochondrion-endoplasmic reticulum membrane adaptor activity; mitochondrion-ER membrane adaptor activity
Parent terms: is a endoplasmic reticulum-organelle membrane tether activity
Aspect: molecular function
Evidence codes: IC inferred by curator

Genes annotated directly: contributes to, IC (5):
mdm10, mmm1, mdm34, mdm12, gem1
